mmu-miR-15a-5p
Mus musculus, Enrichr library miRTarBase 2017

Set type: experimentally supported targets of a microRNA
Resource: http://mirtarbase.mbc.nctu.edu.tw/

Genes (499):
Apln, Sema3a, Bcl11b, Smad2, Fbxl2, Golt1b, Cdca4, Ablim1, Zyg11b, Lnpk, Tenm3, Gpr107, Ddx19b, Stk40, Ank3, Pafah1b1, Adam19, C16ORF72, Nipal3, Kctd5, Kdm6a, Phf14, C1ql3, Myo16, Klhl22,
Camta1, Cbln1, N4bp1, Syne3, Neurod1, Sprn, Zer1, Nptxr, Etv3, B4galt6, Slc1a4, Lonrf3, Osbpl8, Fgf2, Sel1l3, Neo1, Fbxo21, Qtman, Yipf6, Mob2, Trrap, Igfbp3, Erlin2, C3ORF58, Pomk,
Trim62, Wnt3a, Rnf4, Prdm11, Slc9a5, Arhgdia, Vegfa, Rnf214, Trp53inp2, Adam10, Rnf111, Atrn, Mapkapk3, Zdhhc20, Daam2, Cdh22, Extl3, Scn4b, Sec24a, Ncor1, Armcx6, Fgd4, Igf1r, Rims3, Clu,
Tnrc6b, Nceh1, Mepce, Maea, Gabra1, Efr3a, Sos1, Man2a1, Lrp1b, Slc24a3, Tars3, Lmbrd1, Ppargc1b, Alg2, Sptbn2, Sh3pxd2b, Daam1, Dhdh, Sparc, Cd40, Stk35, Mgll, Zfp704, Gnal, Kat14,
Atg14, Cbx4, Ywhae, Abcd4, Rdh13, Efna2, Zcchc24, Stxbp3, Amer1, Amotl2, Wdtc1, Apmap, C5ORF15, Ttc14, Pik3r1, Hap1, Steap3, Cacnb2, Dennd1a, Slc2a3, Rab9b, Trit1, Khnyn, Cntnap1, Gnptab,
Klhl18, Tubb4a, Fstl1, Spred1, Adgra1, Scn8a, Tmc7, Trim2, Dcc, Sema3d, Slc35a4, P2ry12, Tmem245, Sidt1, Fam78b, Spsb4, Dnm1l, Polr3a, Fkrp, Tbk1, Ccser2, Cdip1, Pld3, Omg, Mgat3,
Trim33, Fbxo27, Serinc1, App, Mov10, Tmem178b, Tgfbr1, Senp2, Plagl1, C14ORF37, KIAA1549L, Flot2, Gpat4, Ccnt2, Rtn3, Tulp4, Plscr4, Polr2m, Slc11a2, Fermt2, Rhobtb3, Tacc1, Camsap2, ZNF275, Nf1,
Aebp2, Ctdsp2, Elovl5, Kcnj2, Git2, Ptprd, Tmem109, Dclk1, Tsc22d1, Vps37c, Zfp618, Dyrk1a, Mapk3, Hus1, Sucla2, Rab14, Ubiad1, Foxk1, Usp22, Nt5dc3, Atp2a2, Stam2, Flna, Tle4, Slc25a22,
Mlf2, C20ORF27, Natd1, Sec11a, Nfe2l1, Zfp827, Wee1, Rsbn1, Itpr1, Cfap97, Lpin1, Scn2a, Zfp655, Brms1l, Rictor, Pi4k2a, Mark2, Klc1, Ank2, Cadps, Mtor, Map9, Mapkap1, Bmpr1a, Heg1,
Ralgapb, Nr2c2, Pitpna, Ak4, Igf1, Serinc3, Bri3bp, Hyou1, Baiap2, E2f3, Mmd, Cdc27, Pofut1, Ufc1, Septin3, Dennd6a, Larp4b, Poldip2, Col4a1, Gabpa, Chka, Aplp2, Cask, Clock, Stk4,
Exoc7, Ube2n, Mcf2l, Myo10, Pitpnm2, Lzts3, Colgalt1, Cpeb2, Fchsd1, Rab34, Hps3, Myo5a, Il18bp, Pfkfb4, Fut9, Gne, Crebl2, Acsl1, Pcdhac1, Lrig2, Entpd5, Sacm1l, Psme4, Ywhag, Tnks,
Rasgef1b, Amfr, Slc39a9, Kpna3, Rnf40, Prr14l, Nap1l4, C5ORF22, Hpcal4, Sptlc1, Tsr2, Coxfa4, Megf9, Smg7, P4hb, Wasf3, Onecut2, Phip, Cdk17, Tmx4, Ahcyl2, Kif13a, Ppp1r12c, Vhl, Dedd,
Itgb8, Paqr8, Ube4b, Frmpd1, Dync1i1, Reep1, Raf1, Ash1l, Atg9a, Btrc, Zbtb10, Klhl32, Ntm, Vps13c, Foxred2, Syndig1, Shisa6, Sv2b, Dgkd, Slc4a8, Cbfa2t3, Nup210, Nexmif, Pik3r3, Ednrb,
Traf3, Peg3, Pacsin2, Kmt2c, Klhl2, Fam107a, Ist1, Hspa12a, Rad9b, Rnf24, Mpped1, Ncan, Synj1, Syt3, Heatr3, Itgav, Ext1, Nalf2, Tpcn1, Scd1, ZNF280B, Ahcyl1, Gba2, Dnajc27, Guf1,
Spryd3, Cnot1, Idua, Smad7, Aldoa, Atp9b, Ankrd13b, Wdr83, Slc12a2, Dhx33, Nfatc1, Olfm3, Vezt, Nucleolin, Gnas, Smyd4, Slc38a2, Ap3d1, Cmtm6, Tifab, Stat2, ZNF397, Cnst, Ccdc28a, Rars2,
Ddx5, Zbtb5, Stard4, Bicd1, Strn, Kpnb1, Padi2, Ikbkg, Cadm3, Shroom4, Armcx2, Creb5, Zmiz2, Sult4a1, Atxn7l3, Olfm1, Cbfa2t2, Ski, Fam171a1, Sv2a, Reep4, Srp14, Golga2, Crybg3, Pid1,
Lcor, Kank2, Bcl2l1, Angpt1, Atp7a, Lcorl, Prkar2a, Fnbp1, Gnaq, Slc7a14, Plk2, B3galt5, Grem2, Rcan2, Kif21b, Tspan7, Slc6a11, Gtf3c4, Gprin1, Herc3, Pcgf3, Snx30, Cep20, Chd3, Smad4,
Elmod1, Kmt2a, Tmem184b, Txnip, Dlc1, Srp72, Kpna1, Fsd1, Kbtbd11, Tmem164, Rnf168, Ube2q1, Fasn, Kcnc3, Mllt11, Zfp664, Irgq, Mtmr4, Ago3, Clk1, SLC35E2B, Avl9, Ppig, Ahi1, Map1a,
Slc31a1, Cxcl12, Spire1, Znrf3, Utrn, Stk38, Sorcs2, Cx3cl1, Angel1, Hnrnpa2b1, Reep2, Slc27a1, Sstr1, Capza2, C20ORF194, B3gnt2, Golim4, Nfx1, Them6, Qki, Cadm1, Prmt5, Fam163b, En2, Mtss2,
Ttc3, Slc38a7, Fam76b, Kcna1, Rev3l, Kcnj10, Sema6d, Dll4, Ccnd1, Fam163a, Tmtc2, Hs6st1, Bcl2, Uba1, Zkscan1, Rap1gds1, Denr, Tanc2, Mtcl2, Glud1, Zw10, Dynll2, Nr2f2, Fam120c
